Organism: Rattus norvegicus
Source: DrugCentral

Targets (8):
- Adra1a (adrenoceptor alpha 1A): pKi 8.74; gpcr
- Adra1b (adrenoceptor alpha 1B): pKi 8.74; gpcr
- Adra1d (adrenoceptor alpha 1D): pKi 8.74; gpcr
- Drd1 (dopamine receptor D1): pKi 6.92; gpcr
- Drd2 (dopamine receptor D2): pKi 6.92; gpcr
- Drd3 (dopamine receptor D3): pKi 6.92; gpcr
- Drd4 (dopamine receptor D4): pKi 6.92; gpcr
- Drd5 (dopamine receptor D5): pKi 6.92; gpcr

Compound: phenoxybenzamine
